Organism: Homo sapiens
Source: Harmonizome dataset GO Biological Process Annotations
Set type: biological process
Association: gene-biological process associations from curated gene annotations
Measurement: association by literature curation

Genes (22):
- CER1 (cerberus 1, DAN family BMP antagonist)
- EPCAM (epithelial cell adhesion molecule)
- FGF5 (fibroblast growth factor 5)
- FGF8 (fibroblast growth factor 8)
- FOXA2 (forkhead box A2)
- GATA4 (GATA binding protein 4)
- GSC (goosecoid homeobox)
- HNF4A (hepatocyte nuclear factor 4 alpha)
- MESP1 (mesoderm posterior bHLH transcription factor 1)
- MESP2 (mesoderm posterior bHLH transcription factor 2)
- MSX1 (msh homeobox 1)
- MSX2 (msh homeobox 2)
- NEUROD1 (neuronal differentiation 1)
- P2RY1 (purinergic receptor P2Y1)
- PARP1 (poly(ADP-ribose) polymerase 1)
- PAX6 (paired box 6)
- PDGFRA (platelet derived growth factor receptor alpha)
- SMAD2 (SMAD family member 2)
- SMAD3 (SMAD family member 3)
- SOX17 (SRY-box transcription factor 17)
- TBX6 (T-box transcription factor 6)
- TBXT (T-box transcription factor T)

Gene set: signal transduction involved in regulation of gene expression
Any process that modulates the frequency, rate or extent of gene expression as a consequence of a process in which a signal is released and/or conveyed from one location to another. (Gene Ontology, GO_0023019)
Link: http://amigo.geneontology.org/amigo/term/GO:0023019
